condensed chromosome, centromeric region
Xenopus laevis, Gene Ontology annotations

The region of a condensed chromosome that includes the centromere and associated proteins, including the kinetochore. In monocentric chromosomes, this region corresponds to a single area of the chromosome, whereas in holocentric chromosomes, it is evenly distributed along the chromosome.

Identifier: GO:0000779
Synonyms: condensed chromosome, centric region
Parent terms: is a chromosome, centromeric region; part of condensed chromosome
Child terms with annotated genes: kinetochore (44)
Aspect: cellular component
Evidence codes: IEA electronic annotation

Genes annotated directly (1):
- cenpc.L (centromere protein C L homeolog): located in, IEA

Further genes annotated to more specific terms (43):
anapc16.L, apc.L, aurkb.L, aurkb.S, birc5.L, birc5l.L, birc5l.S, bub1.L, bub1b.L, bub3.L, bub3.S, cenpe.L, cenph.L, cenpo.L, cenpt.L, cep57l1.L, dctn1.L, dsn1.L, kif2c.S, knstrn.L, lrwd1.L, mad1l1.L, meaf6.L, meaf6.S, ndc80.L,
ndc80.S, nsl1.L, nuf2.L, nuf2.S, plk1.S, pmf1.L, rangap1.S, seh1l.L, seh1l.S, ska2.L, ska2.S, ska3.L, spc24.L, spc25.L, spdl1.L, spdl1.S, znf207.S, zwilch.S
